# PMC7343769 F1

Organism: Homo sapiens
Source: Enrichr library PFOCR Pathways 2023
Set type: genes read from a pathway figure of a published paper
Resource: https://pfocr.wikipathways.org/

Genes (9):
- CD80 (CD80 molecule)
- CD86 (CD86 molecule)
- CGAS (cyclic GMP-AMP synthase)
- IL6 (interleukin 6)
- MAVS (mitochondrial antiviral signaling protein)
- MYD88 (MYD88 innate immune signal transduction adaptor)
- TLR7 (toll like receptor 7)
- TLR9 (toll like receptor 9)
- TNF (tumor necrosis factor)

Study: PMC7343769
